Compound: GW784752X
Species: Homo sapiens
Database: Probes & Drugs

Targets (11):
- ACVR1 (activin A receptor type 1): inhibitor; biochemical pActivity 6.93
- ACVR1B (activin A receptor type 1B): inhibitor; biochemical pActivity 6.14
- BCR (BCR activator of RhoGEF and GTPase): inhibitor; biochemical pActivity 6.19
- BMPR1A (bone morphogenetic protein receptor type 1A): inhibitor; biochemical pActivity 5.95
- CSNK2A1 (casein kinase 2 alpha 1): inhibitor; biochemical pActivity 6.05
- CSNK2A2 (casein kinase 2 alpha 2): inhibitor; biochemical pActivity 6.6
- CSNK2A3 (casein kinase 2 alpha 3): inhibitor; biochemical pActivity 6.05
- GSK3A (glycogen synthase kinase 3 alpha): biochemical pActivity 8.2; cellular pActivity 6.66
- GSK3B (glycogen synthase kinase 3 beta): biochemical pActivity 8.2; cellular pActivity 6.66
- JAK2 (Janus kinase 2): inhibitor; biochemical pActivity 6.22
- TGFBR1 (transforming growth factor beta receptor 1): inhibitor; biochemical pActivity 5.82
